# PD081179

Organism: Homo sapiens
Source: Probes & Drugs

Targets (8):
- DRD3 (dopamine receptor D3): biochemical pActivity 9.05; cellular pActivity 9.05
- DRD2 (dopamine receptor D2): biochemical pActivity 6.58
- HTR2A (5-hydroxytryptamine receptor 2A): biochemical pActivity 6.9
- HTR2C (5-hydroxytryptamine receptor 2C): biochemical pActivity 6.9
- HTR2B (5-hydroxytryptamine receptor 2B): biochemical pActivity 6.9
- ADRA1B (adrenoceptor alpha 1B): biochemical pActivity 6.26
- ADRA1D (adrenoceptor alpha 1D): biochemical pActivity 6.26
- ADRA1A (adrenoceptor alpha 1A): biochemical pActivity 6.26
